Organism: Mus musculus
Source: Alliance of Genome Resources disease annotations
Evidence codes: IEA electronic annotation

Associated genes (1):
- Unc13a (unc-13 homolog A): implicated via orthology, IEA based on UNC13A (Hsa)

Disease: neurodevelopmental disorder with hypotonia, epilepsy, and absent speech
An autosomal recessive intellectual developmental disorder characterized by infantile hypotonia, profoundly impaired motor and cognitive development, absent speech, and early-onset seizures that has material basis in homozygous or compound heterozygous mutation in the UNC13A gene on chromosome 19p13.
Identifier: DOID:0061252
Parent terms: is a autosomal recessive intellectual developmental disorder
